Organism: Mus musculus
Source: Mouse Genome Informatics, Mammalian Phenotype annotations of single-gene genotypes

Genes whose perturbation gives this phenotype (14):
- Aifm1 (apoptosis-inducing factor, mitochondrion-associated 1): Aifm1<Hq>/Aifm1<Hq> PMID:12353028; Aifm1<Hq>/Y PMID:12353028
- Atoh7 (atonal bHLH transcription factor 7): Atoh7<tm1Gla>/Atoh7<tm1Gla> PMID:11493566; Atoh7<tm1Gla>/Atoh7<tm1Gla> PMID:15980246
- Atxn7 (ataxin 7): Atxn7<tm1Hzo>/Atxn7<+> PMID:12575948
- Eif2b5 (eukaryotic translation initiation factor 2B, subunit 5 epsilon): Eif2b5<tm1.1Vdk>/Eif2b5<tm1.1Vdk> PMID:26974157
- Epor (erythropoietin receptor): Epor<tm1.2Jtp>/Epor<tm1.2Jtp> PMID:32093902
- Hr (Hr, lysine demethylase and nuclear receptor corepressor): Hr<rh>/Hr<rh> PMID:10536052
- Lrp5 (low density lipoprotein receptor-related protein 5): Lrp5<tm1Dgen>/Lrp5<tm1Dgen>
- Mcoln1 (mucolipin 1): Mcoln1<tm1Sasl>/Mcoln1<tm1Sasl> PMID:17924347
- Opa1 (OPA1, mitochondrial dynamin like GTPase): Opa1<M1Bewi>/Opa1<+> PMID:17314202
- Opa3 (optic atrophy 3): Opa3<m1Votr>/Opa3<m1Votr> PMID:18222992
- Pde6b (phosphodiesterase 6B, cGMP, rod receptor, beta polypeptide): Pde6b<rd1>/Pde6b<rd1> PMID:33539865
- Prdm13 (PR domain containing 13): Prdm13<tm1.2Tfur>/Prdm13<tm1.2Tfur> PMID:25995483
- Prom1 (prominin 1): Prom1<tm1.1(DTA)Toko>/Prom1<tm1.1(DTA)Toko> PMID:25414197
- Sema4a (sema domain, immunoglobulin domain (Ig), transmembrane domain (TM) and short cytoplasmic domain, (semaphorin) 4A): Sema4a<Gt(OST393408)Lex>/Sema4a<Gt(OST393408)Lex> PMID:15277503

Phenotype: thin retina inner plexiform layer
reduced thickness of the retinal cell layer where bipolar and amacrine cell axons synapse with ganglion cell dendrites
Identifier: MP:0008513
Synonyms: decreased retina inner plexiform layer thickness; decreased retinal inner plexiform layer thickness; reduced retina inner plexiform layer thickness; reduced retinal inner plexiform layer thickness; thin retina IPL; thin retinal inner plexiform layer
Parent terms: is a abnormal retina inner plexiform layer morphology
